autosomal recessive autoinflammation, panniculitis, and dermatosis syndrome
Xenopus tropicalis, Alliance of Genome Resources disease annotations

An autoinflammation, panniculitis, and dermatosis syndrome characterized by neonatal onset of recurrent fever, erythematous rash with painful nodules, painful joints, and lipodystrophy and has material basis in homozygous or compound heterozygous loss-of-function mutation in the OTULIN gene on chromosome 5p15.

Identifier: DOID:0080163
Synonyms: AIPDS; AIPDSB; infantile-onset periodic fever-panniculitis-dermatosis syndrome; ORAS; OTULIN-autoinflammatory syndrome; OTULIN-related autoinflammatory syndrome
Parent terms: is a autosomal recessive disease; is a autoinflammation, panniculitis, and dermatosis syndrome; is a Hereditary Autoinflammatory Diseases
Evidence codes: IEA electronic annotation

Associated genes (1):
- otulin (OTU deubiquitinase with linear linkage specificity): implicated via orthology, IEA based on OTULIN (Hsa)
